# adenosine transport

Organism: Bos taurus
Source: Gene Ontology annotations
Aspect: biological process
Evidence codes: IEA electronic annotation; ISS sequence or structural similarity

The directed movement of adenosine, adenine riboside, into, out of or within a cell, or between cells, by means of some agent such as a transporter or pore.

Genes annotated directly (1):
- SLC29A3 (solute carrier family 29 member 3): involved in, IEA; ISS

Genes annotated directly: involved in, IEA (4):
- SLC29A4 (solute carrier family 29 member 4)
- SLC29A1 (solute carrier family 29 member 1)
- SLC29A2 (solute carrier family 29 member 2)
- SLC28A2 (solute carrier family 28 member 2)

Identifier: GO:0032238
Parent terms: is a nucleoside transport
